microRNA set: negative regulation of T-helper cell differentiation
Species: Homo sapiens
Database: miEAA, miRPathDB GO Biological process mature

microRNAs (1):
- hsa-miR-21-5p
